Organism: Homo sapiens
Source: HGNC gene groups

Kinases (14):
MAPK1, MAPK10, MAPK11, MAPK12, MAPK13, MAPK14, MAPK15, MAPK3, MAPK4, MAPK6, MAPK7, MAPK8, MAPK9, NLK

Kinases (7):
- MAP2K6
- MAP2K4
- MAP2K2
- MAP2K5
- MAP2K3
- MAP2K1
- MAP2K7

Kinases (24):
ARAF, BRAF, MAP3K1, MAP3K10, MAP3K11, MAP3K12, MAP3K13, MAP3K14, MAP3K15, MAP3K19, MAP3K2, MAP3K20, MAP3K21, MAP3K3, MAP3K4, MAP3K5, MAP3K6, MAP3K7, MAP3K8, MAP3K9, RAF1, TAOK1, TAOK2, TAOK3

Kinases (8):
MAP4K1, TNIK, NRK, MAP4K3, MAP4K2, MINK1, MAP4K5, MAP4K4

MAPK kinases (11):
MAPKAPK2, RPS6KA4, RPS6KA6, RPS6KA1, RPS6KA3, MKNK2, MKNK1, RPS6KA2, MAPKAPK5, MAPKAPK3, RPS6KA5

Gene group: Mitogen-activated protein kinase cascade
Identifier: HGNC group 652
Child terms with annotated genes: Mitogen-activated protein kinases (MAPK) (14); Mitogen-activated protein kinase kinases (MAP2K) (7); Mitogen-activated protein kinase kinase kinases (MAP3K) (24); Mitogen-activated protein kinase kinase kinase kinases (MAP4K) (8); MAPK activated protein kinases (MAPKAPK) (11)
